Reactome Pathways
Organism: Homo sapiens
Source: Harmonizome
sets of proteins participating in pathways

ACADL, ACADM, DECR1, ECI1, HADHA, HADHB (mitochondrial fatty acid beta-oxidation of unsaturated fatty acids)
TALDO1, TKT (Insulin effects increased synthesis of Xylulose-5-Phosphate)
MAD2L2, POLH, REV1, REV3L (Translesion synthesis by DNA polymerases bypassing lesion on DNA template)
APOBEC3G, BANF1, HMGA1, PPIA, PSIP1 (APOBEC3G mediated resistance to HIV-1 infection)
ALOX12 (Synthesis of Hepoxilins (HX) and Trioxilins (TrX))
MAOA, MAOB (Biogenic amines are oxidatively deaminated to aldehydes by MAOA and MAOB)
ATM, BRCA1, H2AX, MDC1, NBN (ATM mediated phosphorylation of repair proteins)
PITPNB (PI and PC transport between ER and Golgi membranes)
CYCS, DIABLO (Release of apoptotic factors from the mitochondria)
GJA1, SRC, TJP1 (c-src mediated regulation of Cx43 function and closure of gap junctions)
KCNK18 (TWIK-related spinal cord K+ channel (TRESK))
CLTA (Entry of Influenza Virion into Host Cell via Endocytosis)
KCNK10, KCNK2, KCNK4 (TWIK related potassium channel (TREK))
CREBBP, CTNNB1, EP300, IRF3, LRRFIP1 (LRR FLII-interacting protein 1 (LRRFIP1) activates type I IFN production)
NUDT1, NUDT15, NUDT16, NUDT18, NUDT5, NUDT9 (Phosphate bond hydrolysis by NUDT proteins)
FGF19, FGF23, FGFR1, FGFR4, KL, KLB (Klotho-mediated ligand binding)
MPG, MUTYH, OGG1 (Recognition and association of DNA glycosylase with site containing an affected purine)
MGAT3 (Reactions specific to the hybrid N-glycan synthesis pathway)
CUL1, FBXW7, NOTCH1, RBX1, SKP1 (Loss of Function of FBXW7 in Cancer and NOTCH1 Signaling)
H2AX, MRE11, NBN, RAD50 (Assembly of the RAD50-MRE11-NBS1 complex at DNA double-strand breaks)
ALOX15, ALOX15B, GPX1, GPX2, GPX4, PTGS2 (Synthesis of 15-eicosatetraenoic acid derivatives)
ARL13B, INPP5E, PDE6D (ARL13B-mediated ciliary trafficking of INPP5E)
FGF23, FGFR1, KL (FGFR1c and Klotho ligand binding and activation)
ALKBH2, ALKBH3 (Reversal of Alkylation Damage By DNA Dioxygenases)
SLC25A4, SLC25A5, SLC25A6 (Vpr-mediated induction of apoptosis by mitochondrial outer membrane permeabilization)
INSM1, NEUROD1, NEUROG3, NKX2-2, PAX4 (Regulation of gene expression in endocrine-committed (NEUROG3+) progenitor cells)
DGAT1, DGAT2, MGLL, PNPLA2, PNPLA3 (Acyl chain remodeling of DAG and TAG)
CCNB1, CDC25C, CDK1, CHEK1, WEE1 (Chk1/Chk2(Cds1) mediated inactivation of Cyclin B:Cdk1 complex)
CCNO, MBD4, NTHL1, SMUG1, TDG, UNG (Recognition and association of DNA glycosylase with site containing an affected pyrimidine)
RAD51, RAD52, RPA1, RPA2, RPA3 (Assembly of the RAD51-ssDNA nucleoprotein complex)
